RARB (retinoic acid receptor beta)
Homo sapiens, TFLink, small- and large-scale evidence

Targets (60):
CCND1, FGFR1, FOLR2, CDH13, RARB, PNRC1, NCOA3, THBD, GSTP1, POU1F1, PTHLH, MAPK1, KHSRP, MYC, CREBBP, NKX2-1, HOXA5, TGM1, IL2, INS, PRRG1, KRT19, PLAAT4, IBSP, KLF5,
CRABP2, RPE65, TG, S100A9, CDKN1B, MT-ND3, HDAC1, MIF, KRT1, SFTPB, PTGS2, S100A8, MT-ND4L, TPO, NCOA1, ADH5, BCL2, NOL3, EP300, PLAT, SLC5A5, NCOR1, FBP2, ALPP, PCK1,
JUN, THPO, CETP, SERPINF1, ICAM1, TERT, SMARCA2, AMH, MT-ND4, SMARCA1
